Organism: Homo sapiens
Source: Harmonizome dataset DisGeNET Gene-Phenotype Associations
Set type: phenotype
Association: gene-phenotype associations curated from genetic association studies
Measurement: genetic association by data aggregation from genome-wide association and other genetic association studies

Genes (95):
- ACSL4 (acyl-CoA synthetase long chain family member 4)
- AGTR2 (angiotensin II receptor type 2)
- ALG13 (ALG13 UDP-N-acetylglucosaminyltransferase subunit)
- ALS2 (alsin Rho guanine nucleotide exchange factor ALS2)
- AP4B1 (adaptor related protein complex 4 subunit beta 1)
- AP4E1 (adaptor related protein complex 4 subunit epsilon 1)
- AP4M1 (adaptor related protein complex 4 subunit mu 1)
- AP4S1 (adaptor related protein complex 4 subunit sigma 1)
- ARHGEF6 (Rac/Cdc42 guanine nucleotide exchange factor 6)
- ARX (aristaless related homeobox)
- ATP1A3 (ATPase Na+/K+ transporting subunit alpha 3)
- ATP6AP2 (ATPase H+ transporting accessory protein 2)
- ATP6V1A (ATPase H+ transporting V1 subunit A)
- ATP7B (ATPase copper transporting beta)
- ATRX (ATRX chromatin remodeler)
- BCORL1 (BCL6 corepressor like 1)
- CACNA1C (calcium voltage-gated channel subunit alpha1 C)
- CERT1 (ceramide transporter 1)
- CLCN4 (Cl-/H+ antiporter 4)
- CNKSR2 (connector enhancer of kinase suppressor of Ras 2)
- CNTNAP2 (contactin associated protein 2)
- COL2A1 (collagen type II alpha 1 chain)
- DLAT (dihydrolipoamide S-acetyltransferase)
- DLG3 (discs large MAGUK scaffold protein 3)
- DMD (dystrophin)
- EIF2S3 (eukaryotic translation initiation factor 2 subunit gamma)
- FOXG1 (forkhead box G1)
- FOXP2 (forkhead box P2)
- FRMPD4 (FERM and PDZ domain containing 4)
- FTSJ1 (FtsJ RNA 2'-O-methyltransferase 1)
- GABBR2 (gamma-aminobutyric acid type B receptor subunit 2)
- GABRG2 (gamma-aminobutyric acid type A receptor subunit gamma2)
- GCH1 (GTP cyclohydrolase 1)
- GDI1 (GDP dissociation inhibitor 1)
- GFM2 (GTP dependent ribosome recycling factor mitochondrial GFM2)
- GNS (glucosamine (N-acetyl)-6-sulfatase)
- GPT2 (glutamic--pyruvic transaminase 2)
- GRIN2A (glutamate ionotropic receptor NMDA type subunit 2A)
- HCFC1 (host cell factor C1)
- HLA-B (major histocompatibility complex, class I, B)
- IKZF1 (IKAROS family zinc finger 1)
- IL1RAPL1 (interleukin 1 receptor accessory protein like 1)
- IQSEC2 (IQ motif and Sec7 domain ArfGEF 2)
- IRF2BPL (interferon regulatory factor 2 binding protein like)
- KIF15 (kinesin family member 15)
- KMT2B (lysine methyltransferase 2B)
- MECP2 (methyl-CpG binding protein 2)
- MED12 (mediator complex subunit 12)
- MID2 (midline 2)
- MIPEP (mitochondrial intermediate peptidase)
- MRE11 (MRE11 double strand break repair nuclease)
- MTHFS (methenyltetrahydrofolate synthetase)
- NRXN1 (neurexin 1)
- PAK3 (p21 (RAC1) activated kinase 3)
- PDE10A (phosphodiesterase 10A)
- PMP22 (peripheral myelin protein 22)
- POLR3A (RNA polymerase III subunit A)
- POLR3B (RNA polymerase III subunit B)
- PRPS1 (phosphoribosyl pyrophosphate synthetase 1)
- PTCH1 (patched 1)
- PTCHD1 (patched domain containing 1)
- PTS (6-pyruvoyltetrahydropterin synthase)
- QDPR (quinoid dihydropteridine reductase)
- RAB39B (RAB39B, member RAS oncogene family)
- RPS6KA3 (ribosomal protein S6 kinase A3)
- SCN8A (sodium voltage-gated channel alpha subunit 8)
- SETD5 (SET domain containing 5)
- SLC12A5 (solute carrier family 12 member 5)
- SLC16A2 (solute carrier family 16 member 2)
- SLC9A6 (solute carrier family 9 member A6)
- SLC9A7 (solute carrier family 9 member A7)
- SPART (spartin)
- SRPX2 (sushi repeat containing protein X-linked 2)
- ST20-MTHFS (ST20-MTHFS readthrough)
- STEEP1 (STING1 ER exit protein 1)
- SYP (synaptophysin)
- TAC1 (tachykinin precursor 1)
- TANGO2 (transport and golgi organization 2 homolog)
- TCF4 (transcription factor 4)
- TH (tyrosine hydroxylase)
- TRIP12 (thyroid hormone receptor interactor 12)
- TSPAN7 (tetraspanin 7)
- TUBB2B (tubulin beta 2B class IIb)
- UBE3A (ubiquitin protein ligase E3A)
- UPF3B (UPF3B regulator of nonsense mediated mRNA decay)
- USP27X (ubiquitin specific peptidase 27 X-linked)
- USP9X (ubiquitin specific peptidase 9 X-linked)
- VAC14 (VAC14 component of PIKFYVE complex)
- VPS13A (vacuolar protein sorting 13 homolog A)
- ZBTB11 (zinc finger and BTB domain containing 11)
- ZC4H2 (zinc finger C4H2-type containing)
- ZEB2 (zinc finger E-box binding homeobox 2)
- ZNF41 (zinc finger protein 41)
- ZNF711 (ZFX family zinc finger ZNF711)
- ZNF81 (zinc finger protein 81)

Set: Drooling
Habitual flow of saliva out of the mouth. (Human Phenotype Ontology, HP_0002307)
Link: https://www.disgenet.org/browser/0/1/0/C0013132
